Organism: Homo sapiens
Source: Probes & Drugs

Targets (6):
- ATM (ATM serine/threonine kinase): biochemical pActivity 5.45
- CYP2C19 (cytochrome P450 family 2 subfamily C member 19): biochemical pActivity 4.95
- MAPK1 (mitogen-activated protein kinase 1): biochemical pActivity 5.2
- HTT (huntingtin): biochemical pActivity 4.45
- CYP2C9 (cytochrome P450 family 2 subfamily C member 9): biochemical pActivity 4.7
- CYP1A2 (cytochrome P450 family 1 subfamily A member 2): biochemical pActivity 6.6

Compound: WAY-311752
